# TROVE2

Organism: Homo sapiens
Source: Harmonizome dataset Pathway Commons Protein-Protein Interactions
Set type: interacting protein
Association: protein-protein associations from low-throughput or high-throughput protein-protein interaction data
Measurement: association by data aggregation

TROVE domain family, member 2.  (NCBI Entrez Gene Database, 6738)

Genes (818):
AAK1, AAMP, ABCE1, ACACA, ACADM, ACAT1, ACLY, ACOX1, ACSL5, ACTA1, ACTA2, ACTB, ACTBL2, ACTG1, ACTN1, ACTR1B, AFG3L2, AGL, AGO1, AGO2, AHCY, AHNAK, AHSA1, AIFM1, ALB,
ALDH2, ALDH3A2, ALDH8A1, ALDH9A1, ALDOC, ALYREF, AMPD1, ANK2, ANKFY1, ANXA1, ANXA2, ANXA4, ANXA7, AP1G2, AP2B1, AP2M1, AP3B1, APOBEC3B, ARF1, ARG1, ATG16L1, ATG3, ATG4B, ATG7, ATP1A2,
ATP2A2, ATP5F1A, ATP5F1B, ATP5F1C, ATP5MG, ATP5PO, ATP6V1G2, AZGP1, BAG4, BCAS2, BCKDHA, BCL2L2-PABPN1, BRIX1, BUB3, C18orf32, C1QBP, C8orf33, CAD, CALML5, CALR, CAMK2G, CANX, CAPZB, CARM1, CARS1,
CAT, CBR3, CBS, CC2D1A, CCT2, CCT3, CCT4, CCT5, CCT6A, CCT7, CCT8, CDC5L, CDK2, CDK4, CDSN, CFL1, CHD4, CHTOP, CIAO1, CIRBP, CKAP4, CKAP5, CKB, CLIC1, CLTC,
CLTCL1, CNN3, CNP, COA6, COPE, COPG2, COQ8A, CORO1B, COX6C, COXFA4, CPSF1, CPSF6, CRKL, CSTA, CSTB, CTPS1, CTSA, CTSD, CUL3, CYFIP1, CYFIP2, CYP2C8, CYP4Z2P, DAP3, DAZAP1,
DCD, DDB1, DDOST, DDX1, DDX17, DDX21, DDX24, DDX27, DDX3X, DDX5, DDX6, DGAT2L7P, DHX15, DHX16, DHX30, DHX36, DHX57, DHX9, DIAPH1, DIS3, DKC1, DLAT, DLD, DLST, DNAAF4,
DNAJA1, DNAJB1, DNAJC10, DOK1, DOK7, DPF2, DPM3, DSC2, DSG1, DSG4, DSP, DUT, DYNC1LI1, EBNA1BP2, ECH1, EEF1A1, EEF1A2, EEF1B2, EEF1G, EEF2, EFTUD2, EIF2AK2, EIF3L, EIF4A1, EIF5A,
EIF5A2, EIF6, ELAVL1, ENO1, ENO2, EPDR1, EPPK1, EPRS1, ERAL1, EWSR1, EXOSC1, EXOSC10, EXOSC2, EXOSC3, EXOSC4, EXOSC9, EZR, F7, FAF1, FAM91A1, FARSA, FASN, FAU, FBL, FLCN,
FLG2, FLNA, FLNB, FNIP1, FTO, FTSJ3, FUS, G3BP1, G3BP2, GABARAP, GABARAPL1, GABARAPL2, GAPDH, GAR1, GARS1, GART, GEMIN5, GFAP, GFPT1, GLA, GM2A, GMPPA, GNL3, GPC4, GPC6,
GPI, GRSF1, GRWD1, GSN, GSTP1, GTF2I, GTF3C3, GTPBP4, GUCY2F, GYG1, GYS1, H1-0, H1-10, H1-2, H2AC19, H2AC4, H2AZ2, H2BC13, H2BC17, H2BC21, H2BC3, H4C6, HACD3, HADHA, HADHB,
HAT1, HDLBP, HELLS, HIRIP3, HK1, HLA-B, HNF1A, HNF4A, HNRNPA0, HNRNPA1, HNRNPA2B1, HNRNPA3, HNRNPAB, HNRNPC, HNRNPD, HNRNPDL, HNRNPF, HNRNPH1, HNRNPH2, HNRNPH3, HNRNPK, HNRNPL, HNRNPM, HNRNPR, HNRNPU,
HNRNPUL1, HP1BP3, HPRT1, HSD17B10, HSD17B4, HSDL2, HSP90AA1, HSP90AA2P, HSP90AB1, HSP90B1, HSPA1B, HSPA1L, HSPA4, HSPA4L, HSPA5, HSPA6, HSPA7, HSPA8, HSPA9, HSPB1, HSPD1, HSPE1, HSPH1, HYOU1, IARS1,
IGF2BP1, IGF2BP2, IGF2BP3, IGHA1, IGHG2, IGHM, IGKC, IGKV1-5, ILF2, ILF3, IMPDH2, IPO5, IQGAP1, IQGAP3, IRGQ, IRS4, JMJD6, JUP, KARS1, KBTBD6, KCNH2, KEAP1, KHSRP, KIF2A, KPNB1,
KRT1, KRT10, KRT13, KRT14, KRT16, KRT17, KRT2, KRT24, KRT3, KRT31, KRT33B, KRT35, KRT4, KRT5, KRT6A, KRT6B, KRT6C, KRT71, KRT75, KRT76, KRT77, KRT78, KRT80, KRT82, KRT85,
KRT9, KYAT3, L1RE1, LANCL1, LARP1, LARP7, LAS1L, LBR, LDHA, LDHAL6A, LDHB, LETM2, LGALS3BP, LGALS7B, LGMN, LIN7A, LLGL1, LMNA, LRPPRC, LRRC15, LRRC47, LRRK2, LSM2, LUC7L2, LYAR,
MAGED2, MAP1B, MARS1, MATR3, MCCC2, MCM3, MCM5, MDH2, MEPCE, METTL18, MEX3C, MIF, MMS19, MOGS, MOV10, MPP2, MRPS27, MRPS31, MSH2, MSH5, MSH6, MTHFD1, MTHFD2, MTPN, MTREX,
MYBBP1A, MYCBP2, MYH9, MYL1, MYL6, MYO1B, MYO1C, MYO1D, NACA, NAP1L1, NAP1L4, NAT1, NAT10, NBR1, NCBP1, NCLN, NCOA7, NDUFB4, NEDD4, NEK9, NFKB1, NIF3L1, NIP7, NIPSNAP1, NIPSNAP2,
NKRF, NME1, NOC3L, NOM1, NOMO2, NOP2, NPM1, NSMAF, NTPCR, NUCLEOLIN, NUDT1, NUDT16L1, NUDT21, NUP107, NUP133, NUP160, NUP210, NUP214, NUP88, NXF1, P4HB, PABPC1, PABPC4, PABPC4L, PABPN1,
PACS1, PAGR1, PAICS, PAIP2, PARP1, PCBD1, PCBP1, PCBP2, PCMT1, PCNA, PDCD6, PDHB, PDIA3, PDIA6, PDXK, PEBP1, PFKP, PFN1, PFN2, PGAM2, PGK1, PGM3, PHB1, PHB2, PHGDH,
PIP, PKM, PKP1, PLEC, PLOD1, PLOD3, PLRG1, PLS3, POF1B, POFUT2, POLD1, POLR1A, POLR2A, POLR2E, PPA1, PPAT, PPIA, PPM1G, PPP1CC, PPP2CA, PPP2R1A, PPP2R2B, PPP3CB, PRDX1, PRDX2,
PRDX3, PRDX4, PRDX6, PRH2, PRKAA1, PRKAG1, PRKCI, PRKCZ, PRKDC, PRMT1, PRMT3, PRMT5, PRPF19, PRPF38B, PRPF39, PRPF6, PRPF8, PRPH, PRRC2C, PSMA6, PSMB1, PSMB2, PSMB5, PSMC3, PSMC4,
PSMC6, PSMD2, PSMD5, PSMD6, PSME3, PSPC1, PTBP1, PTCD3, PTGS2, PUF60, PURA, PWP1, PYCR1, PYGB, PYGL, QPCT, RAB11FIP5, RAB15, RAB1A, RAB33B, RAB39A, RAB3GAP2, RAB7A, RACK1, RAE1,
RANBP2, RANBP3, RANBP6, RBBP4, RBBP6, RBM10, RBM14, RBM28, RBM34, RBM39, RBM4B, RBMXL2, RCBTB1, RCC2, RCN2, RDX, RFC1, RFC2, RFC4, RFC5, RNMT, RPF2, RPL10, RPL10A, RPL10L,
RPL11, RPL12, RPL13, RPL13A, RPL14, RPL15, RPL18, RPL18A, RPL19, RPL21, RPL22, RPL23, RPL23A, RPL24, RPL26L1, RPL27, RPL28, RPL3, RPL30, RPL31, RPL34, RPL35A, RPL36, RPL37A, RPL4,
RPL5, RPL6, RPL7, RPL7A, RPL7L1, RPL8, RPLP0, RPLP1, RPLP2, RPN1, RPS10, RPS11, RPS12, RPS13, RPS14, RPS15A, RPS16, RPS17, RPS18, RPS19, RPS2, RPS20, RPS23, RPS24, RPS25,
RPS27, RPS28, RPS3, RPS3A, RPS4X, RPS4Y1, RPS5, RPS6, RPS7, RPS8, RPS9, RPTN, RRP1, RRP12, RRS1, RSL1D1, RTCB, RTRAF, RUVBL2, S100A11, S100A16, S100A8, S100A9, SAMHD1, SDHA,
SDHB, SEC23A, SEC23B, SEC24A, SEC24B, SEC24C, SENP3, SERBP1, SERPINB13, SERPINB2, SERPINB3, SERPINB4, SERPINH1, SF1, SF3B1, SF3B2, SF3B3, SF3B4, SFN, SFPQ, SFXN1, SLC25A1, SLC25A11, SLC25A22, SLC25A3,
SLC25A4, SLC25A5, SLC25A6, SLFN5, SLK, SMAP1, SMARCA4, SMARCB1, SMARCC1, SMARCC2, SMC1A, SMC2, SMC3, SMC4, SNRNP200, SNRNP27, SNRNP70, SNRPA, SNRPB, SNRPC, SNRPD1, SNRPD2, SNRPD3, SNRPE, SNRPF,
SNRPG, SPTAN1, SPTBN1, SPTLC1, SQSTM1, SRP14, SRRM2, SRRT, SRSF1, SRSF10, SRSF11, SRSF2, SRSF3, SRSF4, SRSF5, SRSF7, SSB, SSBP1, SSR4, STBD1, STIP1, STRAP, STRBP, SUPT16H, SYNCRIP,
TAF15, TAGLN2, TARDBP, TBC1D15, TBC1D2B, TCP1, TEFM, TENM3, TEP1, TEX10, TF, TFG, TGM1, TGM3, THOC1, THOC6, TIA1, TIAL1, TIMM50, TMC1, TMED10, TMEM160, TNRC6B, TOP1, TOR1AIP1,
TP53, TPI1, TRA2A, TRAP1, TRIM21, TRIM28, TRIM45, TSLIG3A, TSR1, TSR2, TTBK2, TUBA1A, TUBA1C, TUBA4A, TUBB, TUBB1, TUBB2A, TUBB4B, TUBG1, TUFM, TUT4, TXN, U2AF1, U2AF2, U2SURP,
UBA5, UBA52, UBC, UBE3C, UGP2, UNC80, UPF1, USP9X, VDAC2, VIM, VPS4A, VSIG8, VTN, WASF1, WASF2, WBP2, WDFY3, WDR11, WDR45B, WDR5, WDR62, WDR77, XPO7, XRCC5, XRCC6,
XRN2, YAE1, YARS2, YBX1, YBX3, YME1L1, YTHDC2, YTHDF2, YWHAB, YWHAE, YWHAQ, YWHAZ, ZC3H4, ZC3HAV1, ZC3HAV1L, ZCCHC3, ZNF510, ZNF638

Link: http://www.ncbi.nlm.nih.gov/gene/6738
